Organism: Homo sapiens
Source: Enrichr library lncHUB lncRNA Co-Expression
Set type: genes whose expression correlates most with the named gene across public RNA-seq samples
Resource: https://amp.pharm.mssm.edu/lnchub/

Genes (100):
COXFA4L3 STYK1 GRXCR2 IFNA13 THYN1 CLIC1 TRIM31 COX19 GTF2IRD1 KRT18 PLAU CASP6 STK24 ST14 MICAL2 NCAPD3 C10orf55 SPTBN5 CLDN4 POLR1D CDX2 ADAP1 NET1 ACSL5 BCL2L15
DNTTIP1 ARHGAP27 FERMT1 CYP2U1 PROSER1 CDCP1 B3GNT3 ELF3 KRT80 PMEPA1 R3HDML ABHD2 ZP1 IRAK1 IFNA1 MTIF3 MIPEP LLGL2 CEACAM5 AMIGO2 MST1R LNX2 RNF43 SYNJ2 BAIAP2L1
TM9SF2 PPP1R14D CDK8 RPL21 AVL9 HEPH KRT8 MISP SRARP TSPAN8 EPS8L3 TMC7 GTF3A NEK3 UCHL3 ACAD8 STPG4 TMEM87B ANO9 ANXA3 SRPX2 FRG2C FUT3 PTK6 EPHB2
ZDHHC20 C2orf78 FAM237B LRATD1 PLAUR NDFIP2 SEMA3C ATP10B CDA CHMP4B EIF2S2 PLEC SLC26A6 CDH17 POMP SIM2 SPAG1 EPCAM SOWAHB PRELID3B DHX32 S100A10 ANXA2 CEACAM6 GPR35

Set: LINC02262
